Organism: Danio rerio
Source: ZFIN single-gene phenotypes, by affected structure or process
Aspect: biological process

Genes whose perturbation gives this phenotype (2):
- prkdc (protein kinase, DNA-activated, catalytic subunit): (arrested) prkdc<yu27/yu27> (AB) ZDB-PUB-160828-5
- rag1 (recombination activating 1): (disrupted) rag1<t26683/t26683> ZDB-PUB-020716-5

Phenotype: immunoglobulin heavy chain V-D-J recombination
The process in which immunoglobulin heavy chain V, D, and J gene segments are recombined within a single locus utilizing the conserved heptamer and nonomer recombination signal sequences (RSS).
Identifier: GO:0071707
Synonyms: immunoglobulin V-D-J joining
Parent terms: is a immunoglobulin V(D)J recombination
